# positive regulation of cholesterol transport

Organism: Xenopus laevis
Source: Gene Ontology annotations
Aspect: biological process
Evidence codes: IEA electronic annotation

Any process that activates or increases the frequency, rate or extent of the directed movement of cholesterol into, out of or within a cell, or between cells, by means of some agent such as a transporter or pore.

Genes annotated directly (1):
- abca12.S (ATP binding cassette subfamily A member 12 S homeolog): acts upstream of or within, IEA

Identifier: GO:0032376
Synonyms: up regulation of cholesterol transport; up-regulation of cholesterol transport; upregulation of cholesterol transport
Parent terms: is a positive regulation of sterol transport; is a regulation of cholesterol transport
Regulates: positively regulates cholesterol transport
